# cyclic nucleotide catabolic process

Organism: Macaca mulatta
Source: Gene Ontology annotations
Aspect: biological process
Evidence codes: IEA electronic annotation

The chemical reactions and pathways resulting in the breakdown of a cyclic nucleotide, a nucleotide in which the phosphate group is in diester linkage to two positions on the sugar residue.

Genes annotated directly: involved in, IEA (4):
PDE2A, ARAP1, PDE2A3, CNP

Further genes annotated to more specific terms (8):
AGGF1, PDE4A, PDE4B, PDE4C, PDE4D, PDE8A, PDE8B, PDE9A

Identifier: GO:0009214
Synonyms: cyclic nucleotide breakdown; cyclic nucleotide catabolism; cyclic nucleotide degradation
Parent terms: is a nucleotide catabolic process; is a cyclic nucleotide metabolic process
Child terms with annotated genes: cAMP catabolic process (7); cGMP catabolic process (2)
